Organism: Danio rerio
Source: Gene Ontology annotations
Aspect: biological process
Evidence codes: IBA biological aspect of ancestor

Genes annotated directly (1):
- meig1 (meiosis/spermiogenesis associated 1): involved in, IBA

GO term: manchette assembly
The aggregation, arrangement and bonding together of a set of components to form a manchette.
Identifier: GO:1905198
Synonyms: manchette formation
Parent terms: is a cellular component assembly; part of spermatid development
